GO term: G protein-coupled olfactory receptor activity
Species: Homo sapiens
Database: Gene Ontology annotations
Description: Combining with an odorant and transmitting the signal across the membrane by activating an associated G-protein; promotes the exchange of GDP for GTP on the alpha subunit of a heterotrimeric G-protein complex.
Identifier: GO:0038022
Synonyms: G-protein coupled odorant receptor activity; G-protein coupled olfactory receptor activity; olfactory receptor activity, G-protein coupled
Parent terms: is a G protein-coupled receptor activity; is a olfactory receptor activity
Aspect: molecular function
Evidence codes: IDA direct assay; IEA electronic annotation; ISS sequence or structural similarity

Genes annotated directly (8):
- OR6A2 (olfactory receptor family 6 subfamily A member 2): enables, IDA (has input GNAS; part of adenylate cyclase-activating G protein-coupled receptor signaling pathway; occurs in plasma membrane) PMID:41570822; IEA
- OR1A1 (olfactory receptor family 1 subfamily A member 1): enables, IDA PMID:27642093; IDA (has input GNAL; part of adenylate cyclase-activating G protein-coupled receptor signaling pathway; part of detection of chemical stimulus involved in sensory perception of smell) PMID:27916747; IDA PMID:28656349; IDA PMID:29632183; 1 more
- OR51E2 (olfactory receptor family 51 subfamily E member 2): enables, IDA (has input GNAL; part of adenylate cyclase-activating G protein-coupled receptor signaling pathway; part of detection of chemical stimulus involved in sensory perception of smell) PMID:36922591
- OR1A2 (olfactory receptor family 1 subfamily A member 2): enables, IDA PMID:17601748
- OR5AN1 (olfactory receptor family 5 subfamily AN member 1): enables, IDA PMID:25901328; IDA PMID:27098692; IDA PMID:29632183; IDA PMID:36625229
- OR1G1 (olfactory receptor family 1 subfamily G member 1): enables, IDA PMID:15741602
- OR5V1 (olfactory receptor family 5 subfamily V member 1): enables, ISS
- OR1E3 (olfactory receptor family 1 subfamily E member 3 (gene/pseudogene)): enables, IDA PMID:15741602
